Phenotype: inviable after spore germination, multiple cell divisions, elongated tapered cell
Species: Schizosaccharomyces pombe
Database: PomBase single-locus phenotype annotations
Description: A phenotype in which a spore germinates to produce a cell that is elongated and tapered, i.e. tapers at one end to a diameter smaller than the other, undergoes two or more rounds of cell division and then dies.
Identifier: FYPO:0002733
Synonyms: inviable after spore germination, multiple cell divisions, elongated bottle-shaped cell; inviable after spore germination, multiple cell divisions, elongated bottle/skittle cell; inviable after spore germination, multiple cell divisions, elongated skittle-shaped cell; inviable following spore germination, multiple cell divisions, elongated tapered cell; inviable germinated spore, multiple cell divisions, elongated tapered cell; lethal after spore germination, multiple cell divisions, elongated tapered cell
Parent terms: is a inviable after spore germination, multiple cell divisions, elongated cell
Child terms with annotated genes: inviable after spore germination, multiple cell divisions, elongated multiseptate tapered cell (2)

Genes whose perturbation gives this phenotype (2):
- bot1 (mitochondrial ribosomal protein subunit S45): bot1delta (deletion, microscopy) PMID:18245278
- mse1 (glutamyl--tRNA (Glu) ligase Mse1): mse1delta (deletion, microscopy) PMID:19502729

Further genes annotated to more specific terms (2):
- mtf1 (RNA polymerase-specificity factor Mtf1)
- rpo41 (RNA polymerase Rpo41)
